Organism: Homo sapiens
Source: ENCORI (starBase), predicted sites supported by Argonaute CLIP-seq

Targets (1944):
DERPC, OTUD4, KMT2C, RHOBTB3, RAD51C, DAG1, AFDN, PITPNB, PSMD12, CS, HIC2, BTRC, TOLLIP, GOLT1B, STUB1, WTAP, SKIDA1, STX12, GNAI3, B3GLCT, SEC14L1, MID1IP1, CNOT2, FRS2, TMEM161B,
SEPTIN8, ADAR, PARVA, PHACTR4, MAP3K20, RNMT, PDGFD, WIZ, GREB1, AHNAK, YWHAH, LUZP1, PTGES3, ZC3H7A, UBA2, CGGBP1, WWC3, GET4, JCAD, TCF4, RNF152, ANXA6, CALCOCO2, GPN1, VKORC1L1,
OPN3, ACVR2B, SRSF11, SERBP1, EGR3, GGA3, ATP2C1, NFAT5, PSMD1, ZDHHC3, FXR1, STT3B, PLEKHH1, RPL31, GDF15, SLC38A1, KRIT1, MTFR1, PIKFYVE, MFAP3, SIRT1, HACD3, SPARC, RABGAP1, GSK3B,
B3GNT2, RABEP1, PDPR, NEDD4L, TXNDC12, CEP120, IMPACT, TWF1, MAP3K3, GTF2A1, FUT9, CXCL3, LRRC47, ETNK1, CCSAP, SNRK, OTUD3, USP47, RND3, BTBD2, GLCCI1, GTPBP2, ANP32B, TNFRSF11B, ENTPD1,
SMAD9, DDIAS, HIF1AN, TMEM245, NFYA, CELSR2, FNBP1, AK2, POM121C, FMNL2, MAD2L1, RB1CC1, TRAF3, REEP5, MESD, LY75, SCD, PIGT, RIF1, LGALSL, CPEB4, FNBP1L, XPOT, AP1G1, RPS3,
FOSL1, CDK8, ZBTB39, ZNF507, KLHDC10, ETAA1, PXN, ARF1, ATP6V1E1, RBM26, NOTCH2, AHDC1, SMAD5, UBE2K, DGKA, THBS1, BTBD1, FBXW11, ABI2, CALD1, ERH, EMCN, AKIRIN1, PIK3CA, CYSTM1,
SGK1, FAR1, PNKD, CAPN2, PLXND1, TOX4, MBP, COX11, PPM1A, BCL2L2, FOXO3, WASHC4, NEBL, BAG5, DIRAS2, RAB22A, GNE, ARNT, USP38, ARL5B, SRPK1, CCDC71L, PDGFRA, E2F7, SLBP,
LHFPL2, NCEH1, SPIN2B, SH3GLB1, TSHZ1, AC010132.3, PPP2CB, BCAP29, C5orf15, STARD4, CLCN5, GPAM, SNRPB2, NECTIN2, CAPZA1, GCOM1, PLEK, NUTF2, RCOR1, ARK2C, DCUN1D4, FAM199X, SYBU, CHMP1B, DYRK1A,
TBK1, PJA2, AZIN1, NSD1, RCAN1, CANX, SKAP2, GIMAP8, XRN2, PRKAR2B, STEAP2, RAB7A, PCGF5, KMT2D, PHAF1, KLHL6, MTMR10, ACBD5, SH2B3, SPIRE1, MCL1, ATPAF1, MAP3K1, ABHD17C, WWP2,
RFX3, HHEX, USP37, RALGAPB, DDX17, JADE1, ARHGEF12, GATAD2B, UBQLN1, ACKR3, SPRED1, PSMD13, RARB, FOXJ3, OGA, BDKRB2, IDH3B, KLHL11, UHMK1, ADIPOR2, NKRF, SNIP1, HIVEP2, MEF2A, LRRC8B,
RTN4, PLEKHA1, RFK, PLEKHB2, PRRC1, KCNK1, JAG2, CNOT6L, PSPH, PPP3R1, ZYG11A, TMEM70, DNAJC6, PTRH1, NETO2, SLC3A2, STAU1, HDGFL3, BTBD7, ABI1, TRIB1, SCARB2, RAB8B, AASDHPPT, BBX,
YWHAZ, IRF2BP2, PRKACB, TBC1D4, OSTC, TMEM185B, SUZ12, SMAD2, NHLRC2, HECTD1, STON1, VAPA, DAP, OSBPL3, NABP1, RPE, TNRC6B, GALNT7, ZNF696, TSN, FBXW2, TMEM144, TUSC2, DDX18, TJAP1,
ZMYM1, IMPA1, ARHGAP5, VAMP3, LANCL1, UBR3, CMTM6, CDC6, CTNNB1, PGK1, HNRNPR, ENPP2, UBE2A, MASP1, CCN2, SPINDOC, EFNB2, ZKSCAN1, PRKDC, HOXB13, SRGAP1, PEA15, ARMC8, CA13, MARCKSL1,
ARF6, TUBB2B, AGFG1, GOLGB1, SCCPDH, SLC31A1, ZIC1, SHPRH, IDH1, SEPSECS, VEGFA, MOSMO, CTDSPL2, C22orf39, ECHDC1, SH3PXD2A, HNRNPA0, SLC7A2, RBMS1, GK5, HNRNPC, TNPO1, MAP2K4, DCUN1D2, RBM25,
TMEM170B, CFL2, PDS5A, GAS7, KIAA1958, HCCS, GLOD4, TLR4, USP48, MANEA, PAFAH1B1, CBLL1, ATRNL1, GOLGA8B, MBNL1, ALPK3, CPNE2, CRAMP1, FUBP1, LZTS2, DYNLL2, CBL, ACAD9, RCBTB1, SACS,
HYCC2, DERL1, TENT4B, VMA21, WDR44, CDC37, XBP1, SPATS2L, PDLIM1, SOX13, FOXA1, WDFY1, ZKSCAN2, OSTM1, ASAP2, RNF141, AP2B1, STK38L, SEC16A, ZNF711, NACC2, RAB14, CELF2, MLEC, TCAIM,
DGKE, ARHGAP17, VMP1, PUM2, PPM1E, ASAP1, SLC35A1, RAB36, NBN, ZNF704, U2SURP, PDCL, PAFAH1B2, ZNF74, TMEM63B, SAR1A, PELO, RASAL2, ATRX, HIP1R, SCRN1, ZBTB41, EIF5, ARPP21, CPSF7,
NR2F2, NCOR1, USP10, ATP5MJ, LRRC58, CETN3, UQCRB, PAXIP1, ATP5F1E, ZBTB20, NCAPD2, GPR107, CDKN2B, PTPRG, USP31, CD46, SLC26A2, PTPRF, DPYSL3, ZBTB5, FZD6, TJP2, TOMM70, NCBP1, TET2,
EID2B, BRPF3, FHL3, STMN1, SLC5A3, SOX6, MAGEF1, GAD1, NOTCH1, FAM3C, CADM2, TP53BP2, MLLT6, PTBP3, ZBTB4, KPNA1, CDC50A, TMEM14A, ASCC3, SEPTIN7, UBR5, ZNRF3, GLTP, SOX4, GATD1,
SETD5, ZNF148, DIPK2A, RRM2B, COL1A1, MXD1, HEY1, SYN2, PPP2R5C, LPGAT1, DNM3, BMI1, CYLD, QKI, LEPROTL1, MAP4K4, MEPCE, MYBL1, CRLS1, BARD1, TMOD2, PPP1R12A, RAB18, MCU, BLOC1S4,
NUDT11, PLXNA2, MCFD2, PRP4K, WDR37, MIS12, TMCO1, EID1, CASC3, ARF3, ZNF440, STIM2, SLC25A44, PPP4R3A, SNAPC1, GTF2H1, RAD23B, GRM5, PELI1, TUFT1, APC, CTDSPL, LAMP2, GAN, SNAP91,
B4GAT1, TRUB1, MED1, ATM, MRPL19, CEP170B, KITLG, CCDC117, STK38, G3BP2, TMEM248, E2F5, SIX4, AGPAT3, SNURF, EIF4B, UNG, ACTG1, COX10, FUBP3, ZFR, TMPO, TRAM2, FBXO30, AGO1,
ZNF644, SOD2, RPL13A, GSR, CERS2, SBDS, DHX37, LNPEP, MTPN, TMX3, ARID2, NKTR, TSPAN3, CPSF6, USP22, NFE2L1, ALDH1A1, UQCRFS1, GPM6B, FBXW7, DNMT3A, CD2AP, OPTN, NIPA1, RPUSD4,
DCUN1D1, TOM1L1, NMD3, LYVE1, MED9, TRIO, RRAS2, CRKL, FOXP1, SNRPE, SOS1, ERAP1, FAF2, KPNA5, NCAM2, PRKCA, TEAD1, DENND2B, EIF4H, PLIN2, IREB2, CBLN2, CDKL2, SMTN, SESN3,
CBX1, HDIP1, ELAVL1, TMEM65, MIDEAS, NIP7, C9orf72, FUT1, NET1, MTF2, LYN, PLPP6, RNF4, SECISBP2L, EP400, ACSF3, SEC24A, AFF4, MBIP, CERS6, AK4, MIDN, PKP4, DSC2, KCNC2,
ZC3H12C, FOXN3, PEG10, PABPN1, RIMOC1, CHSY1, FOXQ1, PCMTD1, ACADSB, SSH1, ATP6V1C1, SPATA2, CIAO1, SDC4, DEDD, NDUFA5, DIXDC1, PPFIA1, FGFR3, GMNN, GATA3, FBXO31, LARS2, ADAT1, KCNK5,
WDR26, C3orf70, KDM5C, PAIP2, EDIL3, UBE2G2, CREBRF, SLC25A36, SLC25A12, MOSPD1, DUSP11, VDAC2, SORT1, STXBP5, MAFG, TP53INP1, ANP32A, IRS1, VAMP8, TNRC6A, RLIM, TMEFF1, UBE2E2, CEMIP2, WIPF1,
DCAF17, MTURN, CCSER2, EFR3A, SPAG7, CDC42, DSTYK, REV3L, CHL1, RPL15, ETS1, ZBTB34, TMED7, THSD4, ZNF365, DFFA, BRWD1, RPRD1A, SETD1B, RERE, TCEA1, PRRG1, OPCML, CEPT1, FERMT2,
DCUN1D3, IL1B, PRDM2, HUWE1, MEIS1, BPNT2, SOX11, RRS1, AC087721.2, SOX5, PERP, GABPB2, POLE3, NIN, SS18, FADD, HBEGF, SLAIN2, SPRTN, IL18BP, PBX3, NADK2, SSX2IP, CLOCK, YWHAB,
B4GALT3, STAM2, POLR2D, LAMTOR3, GRIA2, KDM7A, SLC38A2, UBE2Z, SRP72, NDEL1, HELLS, MYCBP2, RCHY1, SLC12A2, NOL3, STRAP, BICD2, PSME3, TRPS1, ABI3BP, SSR1, ZC3HAV1, SLK, CCR10, SV2A,
SP4, ATXN3, PCDH19, RAD51AP1, SEC61A1, KIF5A, ATXN1, RAD50, LARP1, NOG, NUDCD3, RBM39, MGAT4A, CRK, SPTBN1, ERBIN, TOB2, ZMAT3, BMP6, PFN2, GOLGA8A, PAG1, AXL, CLCC1, ATAD1,
STAG2, ARID1A, METAP2, ACTR2, GDA, AEBP2, NOAZFP, TGFBI, COPS9, LMAN2, NDRG3, PHF12, MYH9, ADGRF5, TMEM127, ARMC1, MEST, TCP11L1, B4GALT6, PRKAR2A, UBE2W, TSC22D1, GATA2, ZMYND8, KDM3B,
DPY19L1, MYO10, DUS4L-BCAP29, DARS1, AKAP1, MTF1, PELI2, LRRFIP1, CTSB, PHF3, CDK19, TMEM64, RNF24, SEMA3C, SLC9A1, MDFIC, KRR1, SNRNP48, NFE2L2, NCKAP1, SLC35E1, MAPKAPK2, DENR, RAD21, SPTY2D1,
TSPAN12, LSM14A, DDHD1, AL031708.1, PPP1R15B, CYP51A1, TOR1AIP2, SH3D19, ADGRE5, PALM2AKAP2, ASXL2, ELMOD2, ARGLU1, LIFR, KIF11, EIF2S3, AHR, AFF1, UBAC1, TGFB1I1, MMGT1, GHITM, KBTBD8, TXLNA, CYB5R4,
TTC14, CNOT1, RSU1, CCNE1, LNX2, PPM1D, CHAC1, HEG1, CD47, RAI14, HIPK2, KLF3, HINT3, ZNF236, MIA3, MSANTD3-TMEFF1, ODR4, CPEB2, WDR1, TADA2B, ZBTB18, PUM1, CBFA2T2, PKIA, NOL4,
AURKB, ELK1, USP8, CTHRC1, CHD1, APOLD1, CDC42EP3, NRAS, SUCO, PRAF2, AMD1, ZC3H4, TNRC6C, SYDE1, HNRNPA3, CDC25A, PPM1B, PAXBP1, ANLN, PPT1, PPFIBP1, NEK6, B4GALT4, SAE1, ZNF615,
ECT2, IGF2BP1, OSBPL8, HNRNPM, PYURF, MARCHF6, SDF2, YWHAG, SHISA5, DSCC1, UBQLN4, WSB2, ZFHX3, CASP8, AQR, HIBADH, SRSF3, YWHAQ, JPT1, KLF7, COBLL1, SART3, JUN, MAN1A2, ZBTB6,
MSH2, TMEM203, DDIT4, NOLC1, FAM13A, ADO, TMEM50B, SAP30L, SLC22A15, LUC7L3, L3MBTL3, DDX3X, ZBTB43, CALCRL, C1orf21, MIER1, ADNP, SIPA1L2, AKAP13, RNF144B, IER3IP1, RBM14, CCNB1, GXYLT1, BEND7,
JOSD1, INO80D, PPRC1, CAV2, ATL3, ITGB3, NFIA, KAT6A, SMARCA4, CHD8, NUP50, HSBP1, VEZF1, ZNF362, CTNNA1, SDE2, UBE3A, BMP2K, ITPRIPL2, PPP2R5E, CAMSAP2, CHML, LCOR, ITGB8, CARD8,
BRD8, SCAMP1, TMX2, NCS1, PAICS, CPSF4, PDIA3, ZWINT, OXR1, BTG2, ELOC, SLC35E2B, GINS3, FAM91A1, CDC25B, TMEM115, C3orf52, LETMD1, MTMR7, MTR, FBXO3, YIPF5, BSDC1, MED6, MAP3K2,
SIAH2, RAD54L2, NEMP1, SUMO2, TOR1AIP1, FUT4, GNG12, UNKL, ARSK, RC3H2, SEPTIN11, TLCD5, ARHGEF7, ZNF207, TMEM121B, LGI1, ITGAV, TCFL5, EPDR1, SNRPN, LARP4, BRD3, CALU, PAN3, RP2,
WNT10B, CMIP, SPIN4, ZNF268, DDX47, RRAGB, TCF7L2, ZNF516, TET1, TM9SF3, TMBIM1, ZDHHC18, RRBP1, MTUS1, XRN1, TBC1D23, PTPRB, LYPLA1, SLC71A1, DIAPH1, FAM43A, SMAD1, SLC38A9, ZNF322, TXNDC5,
EPM2AIP1, FBXO21, ZNF106, CYBRD1, CNOT4, NPR3, ISL1, SOAT1, SENP1, SLC1A1, IRF4, HS2ST1, TULP3, SPTSSA, SDCBP, AGTPBP1, COL4A1, PCNP, FRMD4A, DIDO1, WAPL, ENOX2, RICTOR, SMIM15, DNAJC16,
C19orf47, NCOA6, TRIM25, SEPTIN2, IGF1R, RAP2B, SOX2, YBX3, LIN28B, SLC35A3, TCOF1, CDKN1A, NDUFA12, PAPPA, FN1, GGA2, UBA6, PHLPP2, PTPN4, TULP4, COA5, FNIP1, CDC42SE2, USP53, IL6R,
TGFBR2, MFSD6, SUB1, PGR, GOLM1, WEE1, SLC39A10, MGAT5, HPRT1, ANKRD13A, KREMEN1, KMT5B, SMC4, NEK4, FER, INPP5A, PURB, RSRC1, TSR1, LONRF2, RALYL, PSD3, RIC1, CDK14, PDGFC,
MME, UBE4A, RBM33, CELF1, TAB3, PRKAA2, KLHL24, ARPP19, DUSP9, SLC25A24, TIAM2, PRR14L, HHIP, SGTB, PDE7A, TACC1, POLR2K, ABL2, CNNM1, G3BP1, PSMD10, RNF217, ONECUT2, RC3H1, AVL9,
RBM27, FRMD6, PLAU, CDC123, ZHX1, BCAN, FBXO22, UBE2G1, TMED8, KLHL2, UBE2Q1, LARGE1, NUP58, EDN1, IDS, KIF3B, ASPH, KBTBD2, ST6GALNAC3, SHISA2, HNRNPL, ATP11B, CXCL8, ZNF805, SORBS2,
TIA1, EP300, AC116366.1, BLOC1S6, NAV1, EXOC5, FNBP4, RAB31, MEIS2, KDM5A, FEM1C, ADGRA3, NMNAT2, RASA1, CENPQ, ASH1L, GORASP2, AMMECR1L, EML4, SEH1L, HIPK3, CLIP1, CASP3, TGOLN2, CRLF3,
HADH, ZNF521, PSAT1, OGT, TJP1, EMC4, DEPDC1B, UBTD2, PDCD6IP, VANGL1, CLCN3, CAND1, WASF3, MISP3, RAB5A, UBAC2, CRIM1, SAP30, GNL3, BNIP3L, ARK2N, EDEM1, EXOC1, HECA, RAB6B,
MAPK1, LIN7C, LTAP1, EIF4G2, TMEM109, ITPKB, THBS2, MEF2C, POGK, ZYG11B, ATL2, NAB1, PCTP, ABHD2, DCTD, WDFY3, RABL3, CSK, RNF114, ZDHHC23, SLC6A6, ZNF184, ZZZ3, ANO6, ZNF451,
CADM1, BNIP2, TRAK2, ARL1, MIB1, DYNC1LI2, SELENOI, GRSF1, WNT5A, CNR1, DDX6, KMT2A, GPCPD1, IFI44L, ZNF862, RNASEK-C17orf49, ZNF638, MARS1, XIAP, CAPRIN1, SLITRK5, SGK3, ABCG2, H3-3B, ARHGEF40,
CREBZF, STOM, ERLIN2, ADAMTS6, TUSC3, APAF1, PPP2CA, GMEB2, DLX1, JADE2, PPP1R9B, DNAJA2, JARID2, GID8, SAP18, PREX1, STRN, NFIB, PGP, GMFB, TAF15, RHOB, KAT7, PRDM15, POLR2M,
NONO, FPGS, PSMA2, GAB1, OBI1, DENND10, PDCD11, IPO7, JAK1, PRMT3, ESPL1, CEP135, DCPH1, SPTLC2, NDUFB10, VASH1, WDR7, CTBP2, VPS36, NT5DC3, POLR1B, BACC1, TBL1XR1, POLR1F, SRSF10,
PELI3, FECH, SGCB, BRCA1, MEX3A, NAP1L3, ARID5B, LCLAT1, QDPR, XPO1, BLOC1S5-TXNDC5, PAM, ARHGEF11, EIF2AK1, SLC9A6, INPP5K, BRI3, CD93, SIN3A, ZSWIM1, LRATD2, DENND4B, ROCK1, ATG14, RIC8B,
KDELR2, SLC9A2, SFXN1, PIGY, ABCC5, ZNF12, APLP2, SEMA4G, NR1D2, SKIL, BAZ2B, RDX, COMMD8, PRR12, MECP2, SRRM1, SRPRB, SRSF2, DDX42, MAP3K21, ADAMTS1, ARHGAP29, TSPYL5, MTMR1, AGO2,
ATP9A, GPRC5B, UBE2I, HMGN4, COL19A1, MAPK9, AL035461.3, N4BP1, OAS2, LARP4B, MAFK, AC015813.2, USP25, KDSR, AHNAK2, CAMTA1, KCTD12, RAPGEF2, ROBO4, RIN2, GFPT2, RNF13, NCOA4, ARLN, TRIM32,
TENT4A, ZSWIM6, TMED10, AP5B1, ELK3, PPAT, CTCF, WIPI2, SEL1L, GRIA4, CHTF8, COL5A2, PI4K2B, GLIS3, GSPT1, CITED2, STARD7, KDM5B, ANKRD40, CD164, SPIN2A, TBC1D9, ASB7, OTUD6B, SCARB1,
FNDC3A, GPATCH2, DCAF7, SLC30A1, TMEM106B, CLDN12, SMC1A, KRAS, TRIM44, MED14, RABGGTB, MAPK6, AHCY, SC5D, SUDS3, MPEG1, CLDN11, SPRY2, TMBIM4, TNKS, ERMP1, UBE2D3, TTK, DICER1, WASL,
MBD6, ZNF217, RPS6KB1, SPRY1, TGDS, LOX, TM9SF4, ADRA2A, NOL4L, VHL, ATOSA, SSR3, PIGK, RTF1, PANK3, MOB1B, WAC, TOMM20, RAB12, USP9X, SP1, ACVR1, FOXO1, PDE7B, MYLIP,
ARFIP1, PFAS, SEMA4B, SHH, SCYL2, ZDHHC2, PALS1, CDK12, TINAGL1, SLC25A3, FAM120A, HDLBP, UCK2, TACC2, TSPYL4, TOX3, DAZAP2, PIK3R1, ITPRID2, PTPN11, HELZ, ANKRD17, NREP, MAGI1, BMPR2,
RGS16, ZNF382, RNF111, TPI1, NCOA1, DAAM1, MRPL4, SUN1, EGR1, SPRYD3, PNPLA3, MPZL1, WDR47, XPR1, NEGR1, LITAF, MARCHF1, TSPAN6, PTAR1, HSPA12A, EIF4EBP2, PLAGL2, RNF138, C12orf76, NSD2,
SHOC2, NLK, DENND11, HOXA9, RBM12B, ZDHHC21, SSH2, ZFP36L1, MAL2, TRIM37, RANBP9, PODXL, PABPC4L, AMER2, PNMA1, PCDH18, ANKRD52, ASB1, SRFBP1, DNMBP, MAGOHB, BCLAF1, INHBB, ORMDL1, ARL2BP,
SRSF6, LBR, NAP1L1, GULP1, CACNA2D1, GOPC, USP9Y, TNFAIP1, PLAG1, FAM234B, IDI1, ACSL4, PSMD5, EPC1, PABIR2, AL445685.3, NR4A3, UBN2, JAG1, PLA2G12A, DIMT1, MKRN1, NUDT21, PALLD, SPG21,
CCNT2, TEX2, FHIP2A, SLTM, AXIN2, ZDHHC7, MEX3C, EFNB3, TMED5, MTCL1, GK, MELK, DOLPP1, MAMDC2, GNL3L, OTULIN, NR4A2, GLO1, SPIN1, SLC1A2, USF3, LPAR1, ZFX, RBBP7, PPM1G,
C8orf44-SGK3, ASF1A, MPC1, TLCD4, KLF5, SMARCAD1, TTC33, PTEN, CCP110, DOCK4, BCAT1, SRSF1, ZBTB35, METTL25, CPEB3, EI24, NECAB1, ZSCAN18, PHF20L1, ACP2, BCL9L, HMGA1, ATP6V1H, MMS19, FAM8A1,
CFAP263, AGPS, PTGER4, MTMR2, TFPI2, PBK, LZTS3, ZNF410, NUSAP1, ZMYND11, CD44, YTHDF1, RIT1, LMNB1, SEPTIN3, BCOR, EIF4A3, ZNF518A, RO60, TMEM68, CTTNBP2NL, SNX27, ACOX1, TMEM87A, VTI1A,
MARCKS, BCL10, ANGEL2, SMAD4, THAP5, GPD1L, SH3BP5, MAF, ACADM, BLCAP, VPS13A, RAB5B, SOWAHC, DHX40, TRAPPC2, CPNE3, PTPRU, CACUL1, CCNE2, SLC17A5, DDI2, NHSL3, ATXN7L1, AC005520.1, PARP10,
INSM1, YAP1, RBM7, KHDRBS1, STAT2, CALM1, TPBG, FBXL20, MACIR, IQGAP1, BCL2L11, TTPAL, SYT13, RBM12, ARRDC3, TFDP1, RNF19A, ZNF318, TBC1D8, SERINC1, MECOM, KIDINS220, TSPAN14, RASSF3, ICMT,
TEX261, CSNK1G3, TWSG1, EEF2K, RPS14, RFX7, ANKRD10, TMEM47, POMP, PNMA8A, ZNF185, KLF9, PRKAG2, CD59, LGR4, CXCL12, SLC2A3, TMED2, LATS2, TNS1, MEF2D, SLC23A2, FRY, SPPL3, ZNF292,
SEC23A, PPIP5K2, CYTH3, MRPL49, YTHDF3, ANKRD11, DTNA, PPP4R3B, WWC1, TMEM97, VGLL3, FAM168B, CHP1, ACBD3, STX2, ARIH1, PHC3, SYT4, CDK6, CYB5B, ATP2B1, LIMS1, CLASP2, ALG1, KLHL7,
HNRNPU, CPNE8, AC244197.3, LMAN2L, SLC35B4, SNX1, SEMA6D, DCTN4, FOXN2, AHCTF1, DCLRE1B, SUCLG2, SERPINE2, MAST4, ATF1, VGLL4, MEX3B, MIER3, IP6K2, NIPSNAP3A, SLC44A1, PLEKHG1, HYOU1, BTAF1, EIF2AK4,
LAPTM4B, ATP13A3, RGS2, IFIT1, TFRC, GOLM2, FNDC3B, RIMKLB, SLC7A1, SLC30A6, ERLEC1, GOLPH3, TRAPPC13, ZNF25, IGFBP5, CSDE1, KIF21B, NT5C3B, PIGS, VPS33A, PGF, SLC30A10, PBDC1, GIGYF1, KIAA1586,
NR3C1, PLXNA1, FBXO42, FBL, ZFAND5, NAA20, SLC25A28, NIBAN2, PAIP1, RAB1A, EHD1, NEK7, DESI2, WNK1, PTPRJ, PPM1L, LEMD3, EDEM3, ANKRD50, ENAH, PNRC2, PIM1, NT5E, PARM1, RNF213,
PIP4K2B, MYO5A, URI1, SERPINB9, PCYOX1, STC2, BRD10, ZNF385B, SACK1H, RAPGEF5, HMGA2, PICALM, GPATCH2L, CCDC88A, ARID4B, UNC45B, DKK3, PDE5A, STAM, HDAC3, PIGX, DAB2, CNOT11, GNB1, EXOC2,
ENPP4, GAPVD1, SNX13, ZFHX4, AKT3, EXTL2, ZNF652, USP42, MSN, GXYLT2, GASK1B, SON, NID1, TUBB2A, SAT1, FBXO33, BCL2L2-PABPN1, INSIG2, PIP4K2A, MRPL43, PLS1, HNRNPH1, VWA8, CD55, PDS5B,
NAA25, FBXO28, LDAF1, RUNX3, ZNF608, AC069288.1, AKAP11, ZFC3H1, TRIM23, ENC1, ZMYM2, MAPK8, SLC24A3, PFKFB2, ADD1, NUCKS1, PTGS2, TIMP3, ARHGAP32, PPP1R16B, DCBLD2, GPBP1, EIF5A2, RNF38, BCL2L13,
FRK, RAB11FIP2, PPP2R1B, CYP1B1, TMEM41B, CSRNP2, PPP1CC, MIGA1, SYT1, PAPOLA, QSER1, MRM2, CLSTN1, MACROH2A1, ACP1, SH3PXD2B, TMEM43, REEP3, AL358113.1, SMURF1, CAP1, LDLR, CHD7, SERP1, API5,
RNF144A, LRRC57, KHNYN, ITM2C, DCP2, PTPRA, ZNF770, ZNF629, CDH1, TMBIM6, BMP2, DACH1, H3-5, FZD5, NUP54, WASF1, RPL13, CC2D1B, AC118553.2

microRNA: hsa-miR-132-3p
